3'(2'),5'-bisphosphate nucleotidase activity
Xenopus laevis, Gene Ontology annotations

Catalysis of the reaction: adenosine 3',5'-bisphosphate + H2O = adenosine 5'-phosphate + phosphate.

Identifier: GO:0008441
Synonyms: 3'(2'),5' bisphosphate nucleotidase activity
Parent terms: is a nucleotidase activity
Aspect: molecular function
Evidence codes: IEA electronic annotation

Genes annotated directly (1):
- bpnt1.L (3'(2'), 5'-bisphosphate nucleotidase 1 L homeolog): enables, IEA
